Organism: Homo sapiens
Source: GeneSigDB
Tissue: Stem Cell
Study organism: Human
Platform: Illumina HumanWG 6 V1
Source paper: PMID 18332228, TableS31

Genes (8):
COL11A1, ANGPTL4, SDC1, FOSB, COMP, CRLF1, IL11, MASP1

Signature: StemCell_Ng08_08genes
Table S3. Putative MSC markers identified from ANOVA and post hoc analysis Genes highlighted in bold have MSI<1000 on Day 7 and Day 14. Expression profiles of these genes are shown in Figure 1(A).
